Transcription factor: ZNF239 (zinc finger protein 239)
Species: Homo sapiens
Database: ChEA3 tissue library, circulatory
Content: genes co-expressed with the factor in samples of this tissue

Co-expressed genes (300):
PMM1, TMEM198, ITM2C, EPS8L2, SDC4, COPS7A, RAB34, PIP4K2C, TLCD1, SACK1H, HDDC2, EGFR, YARS1, GPR39, GPR156, GGT7, SLC7A5, FERMT1, SH3BP1, DEPDC7, BRSK1, PPME1, PDXK, SYDE1, PIK3R2,
MLF2, MANBAL, SNX24, POLR3H, RHPN2, SOWAHC, DCAF4, CLCF1, PEX7, TOM1L1, DERL1, VAX2, MEIS3, EARS2, IRX5, DRAP1, CTD-2616J11.11, ASPHD1, P3H2, ARHGEF5, CAMK2N2, POLR1E, MARS1, HMGN4, FOXD1,
CMTM4, NAB2, GARS1, CBR1, WDR45, TPM2, ADAMTSL5, ATIC, TTC7A, TMEM200B, LRRC42, TPBG, RP11-173M1.5, ASB1, LRRC8E, C11orf24, TBC1D10A, GMPPA, APEH, NCDN, ADGRB2, FBXO41, LRRC23, POFUT1, SLC35H1,
HABP4, AKT2, SH2D5, MAGEE1, LARP6, NENF, LIF, CCDC184, PLEKHN1, B4GALNT1, CYBA, PRR16, CCDC74B, TNFRSF12A, EMP3, CHPF, NIT2, PRPS1, STBD1, ORMDL3, AK8, MRPL3, CAP1, DLG5, ERLEC1P1,
C1orf53, CTPS1, SH2D4A, ANXA8L1, SMOX, RP11-403I13.10, TBC1D2, CDK5R2, APLP1, LDHA, VTI1B, SNTA1, PADI1, KDELR3, PKM, TM6SF2, CCL27, SSX2IP, ARHGEF35, METRN, RP11-763B22.3, ATG101, ELK1, KCTD11, SMARCD3,
WSB2, CACNG7, NME2, RP11-29H23.5, NSUN5, ODAD4, SDC1, AMPD2, PSMD8, ARHGAP1, MFSD12, SLC26A10P, FKBP10, APOM, PYCR3, LGALS3BP, TTC12, RP11-43F13.1, NUAK2, ALKBH2, WDR88, PRKAG1, STAMBP, COPRS, MTCL3,
WWC1, TUSC3, PLEK2, PYGL, VPS25, NFS1, NT5C, ATP6V1E1, PEX19, PPIF, PGAM1P7, JKAMP, CREB3L1, ASNS, BAIAP2L1, NXPH4, MPP2, GSS, RP11-403F21.4, MEIS3P1, TADA3, ZNF474, ARHGEF34P, TMEM191A, LOXL1,
B4GALT4, S100A5, SRXN1, SEMA3C, OSMR, SLC35G1, CDKN2A, TATDN2, SNX7, GCSH, ATP6V1B1, TEAD3, HOXC4, COL1A2, HCN2, CTC-459F4.6, CDK20, MAP2K3, TFAP2A, STC2, PDCD6, ADORA2B, FOXL2, BAG2, CTD-2331H12.5,
RGS20, RRP9, DDR1, COTL1, ACOT1, ATXN10, PERM1, ACOT7, DVL1, UPK2, FIBCD1, HMBS, ASB13, CCDC89, SPRED2, IGFBP6, DIPK1A, SLC52A2, ICAM5, PSG9, AIFM2, RPS6KA4, CLEC11A, YBEY, HDAC3,
ANXA7, TAFA3, WNT5B, UBE2Z, FBXL16, ZSCAN12P1, NRDC, ARNT2, ABTB2, ADAMTS12, TUFT1, PARP3, MACROH2A2, SRA1, MXRA8, UROS, ACY1, ZNF622, SRM, SHBG, PITX3, RTL9, NGF, ENTR1, ARID3C,
VASN, ADRA2C, FECH, FTSJ1, AC234582.1, MID1IP1, RBBP8, SLC25A1, TTC23L, CETN2, QSOX2, TTPAL, GLI2, C22orf46P, SYNGR3, NDFIP2, C8orf33, HDHD2, PDLIM2, CCDC192, TMEM151A, CCDC74A, SLC25A43, ASIC1, CARS1,
CPA2, SLC39A6, HSD17B10, SLC1A5, SARS1, PPDPF, MAP3K6, LOXL3, AJM1, CLIP2, FJX1, EPDR1, PRMT5, ERI3, TPD52L2, UAP1, RP11-27I1.4, C12orf75, SACK1G, TUBB2A, DDX27, LOX, OPN1SW, UST, SPATA9
